pigment metabolic process involved in pigmentation
Xenopus tropicalis, Gene Ontology annotations

The chemical reactions and pathways involving a pigment, any general or particular coloring matter in living organisms, resulting in the deposition or aggregation of pigment in an organism, tissue or cell.

Identifier: GO:0043474
Parent terms: is a pigment metabolic process; part of pigmentation
Child terms with annotated genes: pigment metabolic process involved in developmental pigmentation (3)
Aspect: biological process
Evidence codes: IBA biological aspect of ancestor

Genes annotated directly (1):
- mfsd12 (major facilitator superfamily domain containing 12): involved in, IBA

Further genes annotated to more specific terms (3):
- hps6 (HPS6, biogenesis of lysosomal organelles complex 2 subunit 3)
- slc2a7 (solute carrier family 2 member 7)
- tyr (tyrosinase)
